Regulator: ERCC2 (ERCC excision repair 2, TFIIH core complex helicase subunit)
Organism: Homo sapiens
Source: RegNetwork

Targets (17):
- BAX (BCL2 associated X, apoptosis regulator)
- BCL2 (BCL2 apoptosis regulator)
- CDK1 (cyclin dependent kinase 1)
- CDK7 (cyclin dependent kinase 7)
- CDKN1A (cyclin dependent kinase inhibitor 1A)
- CPD (carboxypeptidase D)
- E2F1 (E2F transcription factor 1)
- ERCC2 (ERCC excision repair 2, TFIIH core complex helicase subunit)
- ERCC3 (ERCC excision repair 3, TFIIH core complex helicase subunit)
- ERCC5 (ERCC excision repair 5, endonuclease)
- GTF2H1 (general transcription factor IIH subunit 1)
- GTF2H2 (general transcription factor IIH subunit 2)
- LAMTOR5 (late endosomal/lysosomal adaptor, MAPK and MTOR activator 5)
- RAD51 (RAD51 recombinase)
- RAD52 (RAD52 DNA repair protein)
- TP53 (tumor protein p53)
- XPA (XPA, DNA damage recognition and repair factor)
